Organism: Mus musculus
Source: Gene Ontology annotations
Aspect: biological process
Evidence codes: IDA direct assay; IEA electronic annotation; IGI genetic interaction; IMP mutant phenotype; IPI physical interaction; ISO sequence orthology

Genes annotated directly (31):
- Abcc8 (ATP-binding cassette, sub-family C member 8): involved in, ISO
- Appl2 (adaptor protein, phosphotyrosine interaction, PH domain and leucine zipper containing 2): involved in, IMP PMID:28965332; IMP PMID:29675572
- Arhgef2 (Rho/Rac guanine nucleotide exchange factor 2): involved in, IMP PMID:19448628
- Atf5 (activating transcription factor 5): involved in, ISO
- B2m (beta-2 microglobulin): involved in, IMP (occurs in dentate gyrus of hippocampal formation; occurs in adult organism) PMID:26147761; IEA; ISO
- Bmp7 (bone morphogenetic protein 7): acts upstream of or within, IDA PMID:17699604
- Bmpr1a (bone morphogenetic protein receptor, type 1A): acts upstream of or within, IMP PMID:17699604
- Brinp1 (bone morphogenic protein/retinoic acid inducible neural specific 1): acts upstream of or within, IMP (negatively regulates neurogenesis) PMID:24528488
- Ccl11 (C-C motif chemokine ligand 11): involved in, IDA (occurs in dentate gyrus of hippocampal formation) PMID:21886162
- Cd24a (CD24a antigen): acts upstream of or within, IMP PMID:15737737
- Ctdsp1 (CTD small phosphatase 1): acts upstream of or within, IDA PMID:17403776; IGI with Rest PMID:17403776; IMP PMID:17403776
- Ctnnb1 (catenin beta 1): involved in, IMP PMID:26371318
- Dll3 (delta like canonical Notch ligand 3): acts upstream of or within, IDA PMID:9272948 | involved in, IEA
- Dnajb11 (DnaJ heat shock protein family (Hsp40) member B11): acts upstream of or within, IMP PMID:20335479; IPI with Prtg PMID:20335479; ISO PMID:20335479
- Dynlt1b (dynein light chain Tctex-type 1B): involved in, IMP PMID:19448628
- Hes1 (hes family bHLH transcription factor 1): involved in, ISO; IEA
- Hook3 (hook microtubule tethering protein 3): involved in, IMP PMID:20152126
- Il1b (interleukin 1 beta): involved in, ISO
- Kdm1a (lysine (K)-specific demethylase 1A): acts upstream of or within, IDA PMID:25018020; IMP PMID:25018020
- Lhx2 (LIM homeobox protein 2): involved in, IMP PMID:26371318; IMP PMID:28053041
- Mt3 (metallothionein 3): acts upstream of or within, IDA PMID:12130647
- Notch1 (notch 1): involved in, IMP PMID:18299578
- Pcm1 (pericentriolar material 1): involved in, IMP PMID:20152126
- Pitx3 (paired-like homeodomain transcription factor 3): involved in, ISO; IEA
- Prtg (protogenin): acts upstream of or within, IMP PMID:20335479; ISO PMID:20335479 | involved in, IEA
- Rest (RE1-silencing transcription factor): acts upstream of or within, IGI with Ctdsp1 PMID:17403776
- Sorl1 (sortilin-related receptor, LDLR class A repeats-containing): involved in, IMP PMID:18362153; IEA
- Trim11 (tripartite motif-containing 11): involved in, IMP PMID:18628401
- Wnt3a (WNT family member 3A): involved in, IDA PMID:12843296
- Wnt7a (WNT family member 7A): involved in, IEA; ISO
- Wnt7b (WNT family member 7B): involved in, IDA PMID:12843296

Genes annotated directly: involved in, IEA (4):
Ptn Igdcc4 Ldlr Lrp4

Further genes annotated to more specific terms (125):
Actr3, Adcyap1, Arhgap4, Ascl2, Atoh1, Bcl11a, Bdnf, Bmp4, Ccr5, Cdh1, Cdk5, Cdkl3, Cdkn2b, Cers2, Cit, Cntf, Cntfr, Ctnna1, Cysltr2, D130043K22Rik, Daam2, Dab1, Dicer1, Dip2b, Dlx1,
Dlx2, Dpysl5, Draxin, Drd3, Dusp10, Efnb3, Epha7, Ephb2, F2, Fas, Fgf13, Fgfr3, Fstl4, Gdi1, Gdpd2, Gorasp1, Gpr37l1, Gsk3b, Hdac6, Hes5, Hmga2, Id1, Id2, Id4, Idh2,
Ifrd1, Kctd11, Kdm4a, Lin28a, Lingo1, Mag, Map2, Mbd1, Mbp, Mecp2, Mfn2, Mycn, Negr1, Nf1, Nfatc4, Nkx6-1, Nkx6-2, Nog, Nr1d1, Nr2e1, Nrp1, Ntm, Ntn1, Ntrk3, Opcml,
Plxna3, Ppp3ca, Psen1, Pten, Ptk2, Ptprs, Rapgef2, Rgma, Rnf10, Rnf6, Rtn4, Rtn4r, Rufy3, Ryk, Sema3a, Sema3f, Sema3g, Sema4f, Sema5a, Sema6c, Sema6d, Sirt2, Ski, Slit1, Slit2,
Sox10, Sox11, Spart, Syngap1, Syt4, Tert, Tgfb1, Thy1, Tlx2, Tmem98, Tnr, Trak2, Trem2, Trim46, Trp53, Trpc5, Trpc6, Tsc2, Tspo, Ulk1, Ulk2, Vax1, Wnt3, Wnt5a, Ywhah

GO term: negative regulation of neurogenesis
Any process that stops, prevents, or reduces the frequency, rate or extent of neurogenesis, the generation of cells within the nervous system.
Identifier: GO:0050768
Synonyms: down regulation of neurogenesis; down-regulation of neurogenesis; downregulation of neurogenesis
Parent terms: is a negative regulation of cell development; is a regulation of neurogenesis; is a negative regulation of nervous system development
Regulates: negatively regulates neurogenesis
Child terms with annotated genes: negative regulation of neuroblast proliferation (9); negative regulation of gliogenesis (61); negative regulation of short-term neuronal synaptic plasticity (1); negative regulation of axonogenesis (59); negative regulation of dendrite morphogenesis (12)
